GO term: L-arginine transmembrane transport
Species: Candida albicans SC5314
Database: Gene Ontology annotations
Description: The directed movement of L-arginine across a membrane.
Identifier: GO:1903826
Parent terms: is a L-alpha-amino acid transmembrane transport; is a basic amino acid transmembrane transport
Child terms with annotated genes: L-arginine transmembrane import into vacuole (1); L-arginine import across plasma membrane (2); L-arginine transmembrane export from vacuole (1)
Aspect: biological process
Evidence codes: NAS non-traceable author statement

Genes annotated directly (1):
- CAN1 (Can1p): acts upstream of or within, NAS PMID:9559542

Further genes annotated to more specific terms (4):
AVT4, GAP1, CAALFM_C604110WA, GAP2
